# Premature Birth

Organism: Homo sapiens
Source: Rat Genome Database disease ontology annotations
Evidence codes: EXP inferred from experiment; IAGP association of genotype and phenotype; IEP expression pattern

CHILDBIRTH before 37 weeks of PREGNANCY (259 days from the first day of the mother's last menstrual period, or 245 days after FERTILIZATION).

Genes annotated directly (238):
- RAF1 (Raf-1 proto-oncogene, serine/threonine kinase): IAGP from ClinVar PMID:24033266
- COL5A1: IAGP from ClinVar PMID:19344236; IAGP from ClinVar PMID:28492532
- LZTR1: IAGP from ClinVar PMID:24362817
- ASS1: IAGP from ClinVar PMID:11941481
- HPRT1 (hypoxanthine phosphoribosyltransferase 1): IAGP from ClinVar PMID:10737990
- MT-ATP6: IAGP from ClinVar; IAGP from ClinVar PMID:25741868; IAGP from ClinVar PMID:27450679
- CAPN1: IAGP from ClinVar PMID:17576681; IAGP from ClinVar PMID:25741868
- WWOX: IAGP from ClinVar PMID:28492532
- RIT1: IAGP from ClinVar PMID:25049390
- RECQL4: IAGP from ClinVar; IAGP from ClinVar PMID:25741868
- SLC25A24: IAGP from ClinVar PMID:25741868
- LOXHD1: IAGP from ClinVar PMID:24033266
- SCN5A: IAGP from ClinVar PMID:12106943
- ABCC2: IAGP from ClinVar PMID:16549534
- ACADS: IAGP from ClinVar PMID:19800078
- ABCC9: IAGP from ClinVar PMID:22608503
- FLNA: IAGP from ClinVar PMID:26404489
- MSH6: IAGP from ClinVar PMID:25741868
- COL4A1: IAGP from ClinVar PMID:25741868
- MTOR: IAGP from ClinVar PMID:25741868
- BLM: IAGP from ClinVar PMID:17576681
- NPC1 (NPC intracellular cholesterol transporter 1): IAGP from ClinVar PMID:10521290
- IL12A: EXP from CTD PMID:23982189
- VARS1: IAGP from ClinVar PMID:25741868
- FOXP1: IAGP from ClinVar PMID:25741868
- TP63 (tumor protein p63): IAGP from ClinVar PMID:10535733
- DICER1: IAGP from ClinVar PMID:28492532
- IFNAR1: IAGP from ClinVar PMID:28492532
- SCN4A: IAGP from ClinVar PMID:1310898; IAGP from ClinVar PMID:25741868
- C19orf12: IAGP from ClinVar PMID:25741868
- CSF2: EXP from CTD PMID:23982189
- CAT: EXP from CTD PMID:26055944
- PLAA: IAGP from ClinVar PMID:16199547
- EPS8 (EGFR pathway substrate 8, signaling adaptor): IAGP from ClinVar PMID:25741868
- DEPDC5: IAGP from ClinVar PMID:23542697
- CHIT1: IAGP from ClinVar PMID:25741868
- CDKL5: IAGP from ClinVar PMID:34837432
- MEFV: IAGP from ClinVar PMID:10090880
- MECP2: IAGP from ClinVar PMID:10508514
- MBL2: EXP from CTD PMID:16912583
- PIK3CD: IAGP from ClinVar PMID:25741868; IAGP from ClinVar PMID:28492532
- PCGF2 (polycomb group ring finger 2): IAGP from ClinVar PMID:25533962
- SGSH: IAGP from ClinVar PMID:25741868
- TMEM70: IAGP from ClinVar PMID:17576681
- CHD4: IAGP from ClinVar PMID:25741868
- PHIP (PHIP subunit of CUL4-Ring ligase complex): IAGP from ClinVar PMID:16199547
- SZT2: IAGP from ClinVar PMID:25741868
- POLD1: IAGP from ClinVar PMID:25741868
- PDCD10: IAGP from ClinVar PMID:15543491
- USP9X: IAGP from ClinVar PMID:25741868; IAGP from ClinVar PMID:28492532
- MAN2B1: IAGP from ClinVar PMID:28492532
- DDC: IAGP from ClinVar PMID:25001633
- PIEZO2: IAGP from ClinVar PMID:24726473
- CHD7: IAGP from ClinVar PMID:18505430; IAGP from ClinVar PMID:25741868
- PACS1: IAGP from ClinVar PMID:28492532
- PTCH1: IAGP from ClinVar PMID:25741868
- CYP21A2: IAGP from ClinVar PMID:12213891
- GSTM1: susceptibility, IAGP PMID:22949524
- PIK3R2: IAGP from ClinVar PMID:28492532
- MEGF8: IAGP from ClinVar PMID:25741868
- NDUFS4: IAGP from ClinVar PMID:28492532
- RTN4IP1: IAGP from ClinVar PMID:25741868
- CD8A: IAGP from ClinVar PMID:28492532
- NEXMIF: IAGP from ClinVar PMID:28492532
- ABCA4: IAGP from ClinVar PMID:10413692
- MAGEL2: IAGP from ClinVar PMID:25473036
- MYCN: IAGP from ClinVar PMID:25741868
- SLC6A8: IAGP from ClinVar PMID:25741868
- IQSEC2: IAGP from ClinVar PMID:28492532
- CARMIL2: IAGP from ClinVar PMID:24033266
- GAMT: IAGP from ClinVar PMID:15108290
- COL3A1: IAGP from ClinVar PMID:25741868
- NOTCH1: IAGP from ClinVar PMID:25741868
- USH2A: IAGP from ClinVar PMID:10729113; IAGP from ClinVar PMID:20507924
- IL13: EXP from CTD PMID:23982189
- PTS: IAGP from ClinVar PMID:25741868
- PTPN11: IAGP from ClinVar PMID:11704759; IAGP from ClinVar PMID:11992261
- NOTCH2: IAGP from ClinVar PMID:21378989
- PGAP3: IAGP from ClinVar PMID:25741868
- SLC22A5: IAGP from ClinVar PMID:15714519
- NIPBL: IAGP from ClinVar PMID:15318302; IAGP from ClinVar PMID:25741868
- CHRNB2: IAGP from ClinVar PMID:26467025
- UNC45A: IAGP from ClinVar PMID:28492532
- TRNT1: IAGP from ClinVar PMID:28492532
- KIR3DL2: EXP from CTD PMID:23982189
- RHOA: IAGP from ClinVar PMID:25741868
- ADAMTS2: IAGP from ClinVar PMID:28492532
- ATAD3A: IAGP from ClinVar PMID:33023636
- SPG11: IAGP from ClinVar PMID:25741868
- NF1: IAGP from ClinVar PMID:10677298; IAGP from ClinVar PMID:10712197; IAGP from ClinVar PMID:21354044; 1 more
- H1-4: IAGP from ClinVar PMID:25741868
- MYH13: IAGP from ClinVar PMID:25741868
- JAK3 (Janus kinase 3): IAGP from ClinVar PMID:28492532
- SLC25A12: IAGP from ClinVar PMID:28492532
- UNC13D: IAGP from ClinVar PMID:23840885
- VRK1 (VRK serine/threonine kinase 1): IAGP from ClinVar PMID:19646678
- KANK1: IAGP from ClinVar PMID:25741868
- RYR1: IAGP from ClinVar PMID:25741868
- SLC26A3: IAGP from ClinVar PMID:25741868
- CHEK2: IAGP from ClinVar PMID:10617473
- NSDHL: IAGP from ClinVar PMID:28492532
- SPINK1: IAGP from ClinVar PMID:10691414
- IL6: EXP from CTD PMID:26055944
- OGG1: EXP from CTD PMID:29709520
- SUCLA2: IAGP from ClinVar PMID:25741868
- GSTT1: IAGP PMID:18320229 | susceptibility, IAGP PMID:22949524
- VWF: IAGP from ClinVar PMID:16985174
- CDAN1 (codanin 1): IAGP from ClinVar PMID:25741868
- GRIN2B: IAGP from ClinVar; IAGP from ClinVar PMID:25741868
- EP300: IAGP from ClinVar PMID:11331617; IAGP from ClinVar PMID:25741868
- GNAS: IAGP from ClinVar PMID:11600516; IAGP from ClinVar PMID:11784876; IAGP from ClinVar PMID:21525160; 1 more
- DHTKD1: IAGP from ClinVar PMID:25741868
- VARS2: IAGP from ClinVar PMID:25741868
- MYH9: IAGP from ClinVar PMID:25741868
- COL2A1: IAGP from ClinVar PMID:17078022
- KCNT1: IAGP from ClinVar PMID:25741868; IAGP from ClinVar PMID:28492532
- NRAS (NRAS proto-oncogene, GTPase): IAGP from ClinVar PMID:25741868
- CPLANE1 (ciliogenesis and planar polarity effector complex subunit 1): IAGP from ClinVar PMID:25741868
- DYSF: IAGP from ClinVar PMID:28492532
- GNAO1: IAGP from ClinVar PMID:17576681
- DDX11: IAGP from ClinVar; IAGP from ClinVar PMID:25741868
- CHD2: IAGP from ClinVar PMID:23708187
- MARS1: IAGP from ClinVar PMID:24103465
- PTGS2: EXP from CTD PMID:26055944
- MAT1A: IAGP from ClinVar PMID:28492532
- FTO: IAGP PMID:27768255
- IGHMBP2: IAGP from ClinVar PMID:28492532
- ATRX (ATRX chromatin remodeler): IAGP from ClinVar PMID:10632111
- STAT3: IAGP from ClinVar; IAGP from ClinVar PMID:25741868
- PYCR1: IAGP from ClinVar PMID:25741868
- DNAH11: IAGP from ClinVar PMID:25741868
- TUBB4B: IAGP from ClinVar PMID:25741868
- ACTA2: IAGP from ClinVar PMID:25741868
- SLC12A1: IAGP from ClinVar PMID:19096086
- MMP9: EXP from CTD PMID:24429678
- NAA15 (N-alpha-acetyltransferase 15, NatA auxiliary subunit): IAGP from ClinVar PMID:25741868
- CAV1: IAGP from ClinVar PMID:25741868
- RAB5B: IAGP from ClinVar PMID:25741868
- EDA (ectodysplasin A): IAGP from ClinVar PMID:16583127
- TNF (tumor necrosis factor): EXP from CTD PMID:27748297
- MICU1: IAGP from ClinVar PMID:25741868
- OGDHL: IAGP from ClinVar PMID:25741868
- MFN2: IAGP from ClinVar PMID:28492532
- COL1A1: IAGP from ClinVar PMID:25741868
- PTDSS1: IAGP from ClinVar PMID:28492532
- ATP7A (ATPase copper transporting alpha): IAGP from ClinVar PMID:28492532
- PYROXD1: IAGP from ClinVar PMID:28492532
- ACADM (acyl-CoA dehydrogenase medium chain): IAGP from ClinVar PMID:11346377
- SLC6A1: IAGP from ClinVar PMID:22495306; IAGP from ClinVar PMID:25741868
- COL9A3: IAGP from ClinVar PMID:25741868; IAGP from ClinVar PMID:28492532
- TERT (telomerase reverse transcriptase): IAGP from ClinVar PMID:25741868; IAGP from ClinVar PMID:28492532
- SPTAN1: IAGP from ClinVar PMID:25741868; IAGP from ClinVar PMID:28492532
- ATP1A3: IAGP from ClinVar PMID:25741868; IAGP from ClinVar PMID:28492532
- ABL1: IAGP from ClinVar PMID:20841568
- WAC: IAGP from ClinVar PMID:25741868
- SLC12A2: IAGP from ClinVar PMID:25741868
- PIGL: IAGP from ClinVar; IAGP from ClinVar PMID:25741868
- FRMPD4: IAGP from ClinVar PMID:25741868
- MPDZ: IAGP from ClinVar PMID:28492532
- VPS13B (vacuolar protein sorting 13 homolog B): IAGP from ClinVar; IAGP from ClinVar PMID:28492532
- AMER1: IAGP from ClinVar PMID:19079258; IAGP from ClinVar PMID:25741868
- MED12: IAGP from ClinVar PMID:25741868; IAGP from ClinVar PMID:28492532
- CLN5: IAGP from ClinVar PMID:18414213
- SOD2: EXP from CTD PMID:26055944
- PMS2 (PMS1 homolog 2, mismatch repair system component): IAGP from ClinVar PMID:17576681
- MAP2K1: IAGP from ClinVar PMID:12370306; IAGP from ClinVar PMID:17366577
- KDM5C: IAGP from ClinVar PMID:25741868
- BICD2: IAGP from ClinVar PMID:23664116; IAGP from ClinVar PMID:28492532
- BRAF: IAGP from ClinVar PMID:16439621; IAGP from ClinVar PMID:16474404; IAGP from ClinVar PMID:17704260; 3 more
- CTNNB1 (catenin beta 1): IAGP from ClinVar PMID:23033978
- PRMT7 (protein arginine methyltransferase 7): IAGP from ClinVar PMID:25741868
- ACAN (aggrecan): IAGP from ClinVar PMID:16080123
- RYR3: IAGP from ClinVar PMID:28492532
- GNAQ: IAGP from ClinVar PMID:23656586
- COL11A1: IAGP from ClinVar PMID:25741868; IAGP from ClinVar PMID:28492532
- CASK: IAGP from ClinVar; IAGP from ClinVar PMID:25741868
- FGFR3: IAGP from ClinVar PMID:10607835; IAGP from ClinVar PMID:28492532
- CC2D2A: IAGP from ClinVar PMID:16199547
- BCHE: IAGP from ClinVar PMID:10446378
- WHRN: IAGP from ClinVar PMID:21569298
- IL4: EXP from CTD PMID:23982189
- ARSA: IAGP from ClinVar PMID:15026521
- MYLK: IAGP from ClinVar PMID:25741868
- SH3BP4: IAGP from ClinVar PMID:25741868
- PPP1R3F: IAGP from ClinVar PMID:25741868
- TBCK: IAGP from ClinVar PMID:25741868
- RPL11: IAGP from ClinVar PMID:19061985
- SAMD9: IAGP from ClinVar PMID:28492532
- SARS2: IAGP from ClinVar PMID:25741868; IAGP from ClinVar PMID:28492532
- MSH3: IAGP from ClinVar PMID:25741868
- SON: IAGP from ClinVar; IAGP from ClinVar PMID:25741868
- COL4A5 (collagen type IV alpha 5 chain): IAGP from ClinVar PMID:10094548; IAGP from ClinVar PMID:17576681
- SOS1: IAGP from ClinVar PMID:16267129; IAGP from ClinVar PMID:17143285; IAGP from ClinVar PMID:25741868
- FDXR: IAGP from ClinVar PMID:25741868
- DOCK8: IAGP from ClinVar PMID:25741868; IAGP from ClinVar PMID:28492532
- DYNC2I1: IAGP from ClinVar PMID:25741868
- HARS1: IAGP from ClinVar PMID:28492532
- GNB5: IAGP from ClinVar PMID:25741868; IAGP from ClinVar PMID:29368331
- TRPV4: IAGP from ClinVar PMID:25741868
- PGF: EXP from CTD PMID:40840043; IEP PMID:20822327
- ALMS1: IAGP from ClinVar PMID:25741868
- B4GALT7: IAGP from ClinVar PMID:28492532
- RPS6KA3: IAGP from ClinVar PMID:11180593
- SMARCA5: IAGP from ClinVar PMID:25741868
- IFT74: IAGP from ClinVar PMID:25741868
- LTF: EXP from CTD PMID:16640825
- LTBP2: IAGP from ClinVar PMID:28492532
- PLEKHG5: IAGP from ClinVar PMID:28492532
- FBN1: IAGP from ClinVar PMID:25741868; IAGP from ClinVar PMID:28492532
- VHL: IAGP from ClinVar PMID:20351605
- EDN1: EXP from CTD PMID:25230003
- DLAT: IAGP from ClinVar PMID:28492532
- GUCY2C: IAGP from ClinVar PMID:25741868
- POLE: IAGP from ClinVar PMID:24033266; IAGP from ClinVar PMID:25741868
- CNTNAP1: IAGP from ClinVar PMID:25741868
- ELN: IAGP from ClinVar PMID:25741868
- COASY: IAGP from ClinVar PMID:25741868
- INF2 (inverted formin 2): IAGP from ClinVar PMID:25741868
- CLN8 (CLN8 transmembrane ER and ERGIC protein): IAGP from ClinVar PMID:10861296; IAGP from ClinVar PMID:28492532
- SET: IAGP from ClinVar PMID:25741868
- COL1A2: IAGP from ClinVar PMID:11288717; IAGP from ClinVar PMID:21520333
- ALDH18A1: IAGP from ClinVar PMID:28492532
- ATP7B: IAGP from ClinVar PMID:10453196
- DNMT3A: IAGP from ClinVar PMID:25741868
- ABCC8: IAGP from ClinVar PMID:10204114
- TNFRSF1A: IAGP from ClinVar PMID:28492532
- TRPV6: IAGP from ClinVar PMID:25741868
- IFNGR2: EXP from CTD PMID:23982189
- DRP2: IAGP from ClinVar PMID:25741868
- SYNJ1: IAGP from ClinVar PMID:28492532
- MAP2K2: IAGP from ClinVar PMID:16439621
- UGP2: IAGP from ClinVar PMID:25741868
- ASXL2: IAGP from ClinVar PMID:27693232
- MT-TA: IAGP from ClinVar PMID:16476954
- GAA: IAGP from ClinVar PMID:18414213
- HSD17B10: IAGP from ClinVar PMID:28492532
- MT-TL1: IAGP from ClinVar PMID:12729737
- STK11: IAGP from ClinVar PMID:24033266

Genes annotated directly: IAGP from ClinVar (51):
- RPL10 (ribosomal protein L10)
- CACNA1D (calcium voltage-gated channel subunit alpha1 D)
- CBL (Cbl proto-oncogene)
- DYNC1H1 (dynein cytoplasmic 1 heavy chain 1)
- IL1RAPL1 (interleukin 1 receptor accessory protein like 1)
- TOPORS (TOP1 binding arginine/serine rich protein, E3 ubiquitin ligase)
- TMLHE (trimethyllysine hydroxylase, epsilon)
- MATR3 (matrin 3)
- SCN2A (sodium voltage-gated channel alpha subunit 2)
- NPR2 (natriuretic peptide receptor 2)
- SETD5 (SET domain containing 5)
- SMS (spermine synthase)
- TGDS (TDP-glucose 4,6-dehydratase)
- STXBP1 (syntaxin binding protein 1)
- GLI2 (GLI family zinc finger 2)
- PAPSS1 (3'-phosphoadenosine 5'-phosphosulfate synthase 1)
- ERF (ETS2 repressor factor)
- PRKCE (protein kinase C epsilon)
- CIC (capicua transcriptional repressor)
- TCOF1 (treacle ribosome biogenesis factor 1)
- POMT2 (protein O-mannosyltransferase 2)
- SYNE4 (spectrin repeat containing nuclear envelope family member 4)
- ARID1B (AT-rich interaction domain 1B)
- TCF4 (transcription factor 4)
- ZNF292 (zinc finger protein 292)
- FGFR1 (fibroblast growth factor receptor 1)
- PCNT (pericentrin)
- PPP2R5D (protein phosphatase 2 regulatory subunit B'delta)
- ASXL3 (ASXL transcriptional regulator 3)
- TSC1 (TSC complex subunit 1)
- AGO2 (argonaute RISC catalytic component 2)
- SHANK3 (SH3 and multiple ankyrin repeat domains 3)
- CACNA2D2 (calcium voltage-gated channel auxiliary subunit alpha2delta 2)
- WDR81 (WD repeat domain 81)
- CHD8 (chromodomain helicase DNA binding protein 8)
- GABRG2 (gamma-aminobutyric acid type A receptor subunit gamma2)
- DYRK1A (dual specificity tyrosine phosphorylation regulated kinase 1A)
- KCNA1 (potassium voltage-gated channel subfamily A member 1)
- EHMT1 (euchromatic histone lysine methyltransferase 1)
- ANK2 (ankyrin 2)
- TRIOBP (TRIO and F-actin binding protein)
- TRRAP (transformation/transcription domain associated protein)
- GFI1B (growth factor independent 1B transcriptional repressor)
- ASH1L (ASH1 like histone lysine methyltransferase)
- GRIN2A (glutamate ionotropic receptor NMDA type subunit 2A)
- SCN8A (sodium voltage-gated channel alpha subunit 8)
- SCAF1 (SR-related CTD associated factor 1)
- CACHD1 (cache domain containing 1)
- MED23 (mediator complex subunit 23)
- KIAA1210 (KIAA1210)
- PRPS1 (phosphoribosyl pyrophosphate synthetase 1)

Identifier: DOID:9003507
Synonyms: Premature Births; Preterm Birth; Preterm Births
Parent terms: is a Premature Obstetric Labor
